Organism: Canis lupus familiaris
Source: Gene Ontology annotations
Aspect: cellular component
Evidence codes: IEA electronic annotation

Genes annotated directly (1):
- MOCS2 (molybdenum cofactor synthesis 2): part of, IEA

GO term: molybdopterin synthase complex
A heterotetrameric protein complex that catalyses sulfur transfer from the sulfur carrier subunit of molybdopterin synthase to precursor Z to synthesize molybdopterin as part of molybdopterin cofactor (Moco) biosynthesis. In E. coli the subunits are MoaE and MoaD; in human, MOCS2B and MOCS2A. Moco biosynthesis and its constituent molecules are evolutionarily conserved.
Identifier: GO:1990140
Synonyms: molybdopterin converting factor complex; MPT synthase complex
Parent terms: is a sulfurtransferase complex
